PDXDC1
Homo sapiens, Enrichr library BioPlex 2017

Set type: proteins that physically interact with the named protein or belong to its complex
Resource: http://bioplex.hms.harvard.edu/

Genes (22):
ARL13B, APLNR, LPAR6, SLC39A9, CD244, HTR2C, LAMP2, FPR2, CHRM4, SLC2A12, EDNRB, C5AR2, TMEM108, TMEM184A, HS1BP3, SLC22A6, PTGIR, CD70, SLC15A1, FAM174A, SLC18A1, FAS
